# GMP salvage (GO:0032263)

Organism: Mus musculus
Source: miEAA, GO Annotations indirect mature

microRNAs (3):
- mmu-miR-24-3p
- mmu-miR-19b-3p
- mmu-miR-301b-3p
